Transcription factor: ZNF407 (zinc finger protein 407)
Species: Homo sapiens
Database: ChEA3 tissue library, all tissues
Content: genes co-expressed with the factor in samples of this tissue

Co-expressed genes (300):
HERC1, UTRN, BIRC6, MACF1, SMCHD1, MYCBP2, ATM, SMG1, VPS13C, BLTP1, AKAP13, SMG1P1, RNF169, COQ10BP2, AP000769.1, CBX3P4, NCOA2, BACH1, TMEM14EP, TRIP12, KMT2C, KDM7A, KAT6A, PLCG2, PCNX1,
NIN, DOCK11, MED13L, RNF213, USP34, LNPEP, SSH2, VPS13D, CFLAR, MED13, PIWIL1, LYST, VPS13B, GRAPL, GGTLC5P, SYNE2, DCAF16, TET2, DOCK2, EPB41, DOCK8, AHNAK, DOCK10, TUT7, ASH1L,
ERBIN, ANKRD44, SORL1, USP24, RESF1, SPG11, STK4, TRANK1, NSD1, TCP11L2, CEP350, LRRK2, NOTCH2NLA, USP15, ALMS1, ITPR2, SMG1P3, TRAPPC10, WDFY3, DOCK5, WDR26, ELF1, GVINP1, AC013264.1, BRAF,
PTPRC, MGA, ACAP2, WNK1, XRN1, ATXN7, RELL1, MBNL1, ZNF616, TPR, INSYN2B, B4GALNT2, BLOC1S6, RAPGEF6, AHCTF1, USP25, VCPIP1, ZBED6, NIPBL, RIC1, ATP11B, SFT2D2, KDM5A, KIAA1328, AC018442.1,
HELZ, MARCHF8, CHD2, RELCH, MAP3K5, MKRN1, RALGAPA1, DENND4C, TENT5C, TIGD1, SYNE1, HECTD1, IGF2R, PARP14, PRDM2, ITSN2, MAP3K2, ATP9B, RICTOR, RANBP2, YOD1, DDX60L, ELK4, ATAD2B, RP11-225N10.3,
OSBPL8, UBR4, CYB5R4, BOD1L1, ERCC6L2, ARFGEF1, RPAP2, DMXL1, FRYL, HIVEP2, DNM1P47, CYLD, APOL6, DYRK1A, REL, NRSN1, DMXL2, DDHD1, UHRF2, TAF1, HEATR5B, EP300, LYPD6B, MAP3K1, UBR2,
RP11-274B21.1, RALGAPA2, TCF20, SLC2A3P4, PEX1, FAM90A17, NIBAN1, HAPSTR1, FAM13B, AFF1, DCAF12, SETD2, HECTD4, ARHGAP26, HIPK3, SPATA20P1, TAOK1, PIK3CG, RBBP8P1, NFAT5, CRYBG1, ARAP2, FRK, ZNF460, NUFIP2,
MCTP2, PPFIA1, AFF4, LRRC37A4P, MBNL3, CHD1, HELB, TRRAP, MPL, MX2, LRRC37A15P, FKBP15, CTB-133G6.1, TMEM131L, NAPEPLD, BDP1, SMARCA2, MARCKSL1P1, BAZ2B, ROCK1, N4BP2L2, FOXO3, CRYBG3, UBR1, RBM15,
APAF1, NR2C2, LRBA, MARF1, CREBBP, HECA, MTMR3, NOTCH2, JMJD1C, BRAP, OFD1, FAM241A, TLR1, PTPRJ, ZNF792, WASHC4, BLTP3B, SAMD9, SP3, ANKRD36, UBR5, TUBB8P9, NCOA1, RBM39, CR1,
RP11-26J3.4, SCAF8, DICER1, PRKCH, MTRNR2L1, STRN, NCKAP1L, MDM4, MORC3, DOP1A, VPS8, ERVW-1, TNPO1P1, ASCC3, NBPF10, ZBTB37, TLN1, TRIM22, ANKRD17, IRAK3, NPHP3, RBM33, PURB, SNCA, ERCC6,
RIF1, IQGAP1, NUP98, REV3L, SYNRG, JAK2, SULT1B1, KYNU, PCM1, STAG3, ATR, ANKRD13A, BNIP3L, NDEL1, TMEM154, DDX6, ZEB2, MTND5P24, DENND4A, PCNT, AC011406.2, RIPOR2, PLEKHA2, DDX17, RP11-468E2.6,
TASOR2, PHF20L1, RLIM, MICAL2, DNAJC13, SHOC1, GOLGA5P1, FSIP2, PCF11, KAT2B, SMAD2, MIPOL1, WAPL, MTMR10, ANKRD36BP2, VPS13A, DNAJC10, MXD1, SLC12A6, CTD-2207O23.3, CDK12, PIKFYVE, RP11-598D12.4, ARFGEF2, ZFC3H1
